store-operated calcium entry
Homo sapiens, Harmonizome dataset GO Biological Process Annotations 2025

A calcium ion entry mechanism in the plasma membrane activated by the depletion of calcium ion from the internal calcium ion store in the endoplasmic reticulum. (Gene Ontology, GO_0002115)

Link: http://amigo.geneontology.org/amigo/term/GO:0002115
Set type: biological process
Association: gene-biological process associations from curated gene annotations
Measurement: association by literature curation

Genes (10):
- STIM2 (stromal interaction molecule 2)
- STIMATE (STIM activating enhancer)
- ORAI2 (ORAI calcium release-activated calcium modulator 2)
- STIM1 (stromal interaction molecule 1)
- MS4A1 (membrane spanning 4-domains A1)
- SRL (sarcalumenin)
- CRACR2A (calcium release activated channel regulator 2A)
- ORAI3 (ORAI calcium release-activated calcium modulator 3)
- ORAI1 (ORAI calcium release-activated calcium modulator 1)
- CRACR2B (calcium release activated channel regulator 2B)
